Organism: Macaca mulatta
Source: Gene Ontology annotations
Aspect: cellular component
Evidence codes: IBA biological aspect of ancestor; IEA electronic annotation

Genes annotated directly (5):
- BMAL2 (basic helix-loop-helix ARNT like 2): part of, IEA
- NPAS2 (neuronal PAS domain protein 2): part of, IBA
- BMAL1 (basic helix-loop-helix ARNT like 1): part of, IEA
- PASD1 (PAS domain containing repressor 1): part of, IBA
- CLOCK (clock circadian regulator): part of, IBA; IEA

GO term: CLOCK-BMAL transcription complex
Transcription factor complex which interacts with E-box regulatory elements in target genes, including Period (Per1, Per2, Per3) and Cryptochrome (Cry1, Cry2), to activate their transcription during the daytime. The CRY-PER complexes inhibit CLOCK-BMAL1-driven transcription in a negative feedback loop to generate circadian rhythms.
Identifier: GO:1990513
Synonyms: CLOCK/BMAL complex
Parent terms: is a RNA polymerase II transcription regulator complex
